Gene set: PMC5852864-1590465.f1.xlsx-up-down-up
Species: Homo sapiens
Database: Enrichr library Rummagene signatures
Study: PMC5852864
Set type: gene sets mined from supplementary tables of open-access papers
Resource: https://rummagene.com/

Labelled up (329):
YIPF6, TPD52, NMT2, CASP2, LSM5, SLK, OR2J3, TPI1, PRX, GRSF1, MTOR, LETM1, CFDP1, KLC2, TSPAN31, TRPM6, N4BP3, GNAL, ATM, RRP7A, DIXDC1, CROT, DYNC2LI1, DHFR, TSPAN13,
GATA3, GP2, PTGER3, PSPN, ZCWPW1, SCLY, CAMKMT, BRD3, BOLA2, FERMT2, GAL3ST4, NOL9, MSMO1, FMC1-LUC7L2, TTBK2, HLF, AP5S1, EXOSC1, B3GALNT1, VPREB3, BRCA2, ATG10, CLEC11A, ADGRA2, TNK2,
NRP2, MAB21L2, MAN1C1, SLC17A1, FAM216A, NIPAL3, ID3, DPP4, DDX6, SYNE1, UBE2J1, TCF3, ART3, RRP7BP, CD248, MBD3, GH2, TRPC1, COL16A1, LARGE1, FAR2, SCN8A, NTRK3, OR2J2, HPCAL4,
ECE2, AASDHPPT, TM2D1, EFHC2, MAST4, ZNF362, CCR9, ZDHHC11, ELOVL4, AGMAT, ACSBG1, SART3, RBM48, CD160, BOLA2B, TM7SF3, KCNG1, STAP1, YME1L1, POGLUT2, CBX5, TP53TG5, KHSRP, PIK3C2B, ZNF880,
PHC3, RAD51D, ISG20L2, PPP2R1B, RPS14, URB1, PDE6D, MCF2L, NEURL1, DHODH, IDS, ZNF652, ANKRD12, COQ8A, EXOSC2, PLK3, FMC1, COL6A1, TRPC5, IL27RA, GOSR1, CEP43, TK2, ME1, SPRY2,
YY1AP1, GH1, ZDHHC11B, GTF2A1, EEA1, BAG5, COG5, ZSCAN12, SHPK, MLLT11, CD83, FAM124B, RPS2, TNFRSF25, EZH1, THPO, MIEF1, CEACAM21, CYP2C9, CEP112, CD40, CYP2C18, OVOL1, SCNN1A, LTB,
LYRM2, NREP, FTO, CASP8, OR2J1, ZBTB7A, TRMO, TTC9, TRAF3IP2, SERBP1, RAB2A, TRA, MTRF1L, KLHL22, XIAP, SPTBN1, CEP295, NOP14, SMC5, COL5A1, RPS28, SIX5, SULT1C2, WDR82, GORASP2,
HGSNAT, TTC17, ZMYND11, RNF114, CCNA2, FOSB, GON4L, HACD3, GCNT4, GPR18, WWOX, TMEM80, POLR2D, MGAT4A, SBNO1, MED6, SLC6A14, PFAS, DSP, ZNF764, CYLD, KCNMB4, MTMR1, CYB5A, PKNOX1,
KBTBD4, SUV39H2, IPO7, MPRIP, MCCC2, ESRRA, CHM, SCN11A, BCL7A, MMP25, NCOA1, SCN3A, DOCK10, MSI1, DHFR2, NR1D1, CALR, NPM1, TSPAN15, ANXA9, GLYR1, PAICS, BANK1, LRRN3, GABRA5,
CASKIN2, HMCES, TCL1B, TMEM38B, PIGK, COX7A2, HOXB2, PHF8, C2CD3, PTPRK, SYCE1L, PPP1R8, SCAI, PGPEP1, TPO, POLE3, PEX11B, COX16, ESR1, DDX27, PAIP1, BAALC, UCN, ABHD18, CSHL1,
CAMK1G, PBX2, COX7A2P2, KPNA6, FBXO38, TRAPPC2, PPP2R3A, SP2, TUFT1, TRAC, PA2G4, NPAS2, NR2E3, LTK, GPSM2, LRCH3, KAT6B, BIRC8, INPP5B, CTBP2, PAPOLG, MINDY2, BNIP3, SYNJ2, NOP53,
FNDC3A, FLT3LG, NOTCH2, ALDH6A1, APPBP2, B3GALT2, ANKH, DNASE2B, RSL1D1, CACYBP, ASPHD1, CCR6, GNL3L, ACE2, KIF17, NKX6-1, ALG8, SMPD1, KLF7, SLITRK5, EEF1D, CLDN10, PUS1, PCBP3, CYP2C19,
BTG2, MAPK4, CD96, NPM3, UTF1, CSH2, SYN3, TZMP1, GRIN2C, KLHL3, HAUS5, PREPL, DTNB, ATP5MC2, SLC11A2, CSH1, CDC14A, SCARB1, CNNM2, WIPF2, CORO2B, TOR1AIP2, HSPA1L, DPYSL4, ZNF639,
IKZF2, CAMTA1, AHCYL1, DMXL2
